Disease: short-rib thoracic dysplasia 13 with or without polydactyly
Species: Xenopus laevis
Database: Alliance of Genome Resources disease annotations
Description: An asphyxiating thoracic dystrophy that has material basis in homozygous mutation in the CEP120 gene on chromosome 5q23.
Identifier: DOID:0110093
Synonyms: SRTD13
Parent terms: is a asphyxiating thoracic dystrophy; is a autosomal recessive disease
Evidence codes: IEA electronic annotation

Associated genes (1):
- cep120.L (centrosomal protein 120kDa L homeolog): implicated via orthology, IEA based on CEP120 (Hsa)
